Lnpk
Mus musculus, miEAA, miRTarBase mature

microRNAs (16):
mmu-miR-1192, mmu-miR-142a-3p, mmu-miR-181a-5p, mmu-miR-181b-5p, mmu-miR-181c-5p, mmu-miR-181d-5p, mmu-miR-329-3p, mmu-miR-343, mmu-miR-3473c, mmu-miR-362-3p, mmu-miR-466d-5p, mmu-miR-466i-3p, mmu-miR-466i-5p, mmu-miR-466k, mmu-miR-466l-5p, mmu-miR-495-3p
